Toll Like Receptor TLR6:TLR2 Cascade
Rattus norvegicus, Reactome, Enrichment Map gene sets

Identifier: 10184597
Note: members projected from human orthologs

Genes (77):
Ager App Atf1 Atf2 Casp8 Chuk Dusp3 Dusp4 Dusp6 Dusp7 Ecsit Fos Hmgb1 Hmgb1l1 Hmgb1l2 Ikbkb Ikbkg Irak1 Irak2 Jun LOC134483981 Lrrc14 Map2k3 Map2k4 Map2k6
Map2k7 Map3k1 Map3k7 Mapk1 Mapk10 Mapk11 Mapk14 Mapk3 Mapk7 Mapk8 Mapk9 Mapkapk2 Mapkapk3 N4bp1 Nfkb2 Nfkbia Nfkbib Nkiras1 Nkiras2 Nlrc5 Nlrx1 Nod1 Nod2 Peli1 Peli2
Peli3 Ppp2ca Ppp2cb Ppp2r1a Ppp2r1b Ppp2r5d Rela Ripk2 Rps27a Rps6ka1 Rps6ka2 Rps6ka3 Rps6ka5 S100b Tab1 Tab2 Tab3 Tirap Traf2 Traf6 Ubb Ubbl1 Ubc Ube2v1l1 Usp14
Usp18 Vrk3
